microRNA set: heart morphogenesis (GO:0003007)
Species: Rattus norvegicus
Database: miEAA, GO Annotations indirect mature

microRNAs (7):
rno-miR-1-3p, rno-miR-150-5p, rno-miR-200a-3p, rno-miR-203a-3p, rno-miR-29a-3p, rno-miR-29b-3p, rno-miR-31a-5p
